Organism: Homo sapiens
Source: Enrichr library Orphanet Augmented 2021
Set type: genes associated with a disease
Resource: http://www.orphadata.org/

Genes (101):
- PLS3 (plastin 3)
- UACA (uveal autoantigen with coiled-coil domains and ankyrin repeats)
- DST (dystonin)
- YAP1 (Yes1 associated transcriptional regulator)
- PRRG1 (proline rich and Gla domain 1)
- PON2 (paraoxonase 2)
- SRPX (sushi repeat containing protein X-linked)
- NNMT (nicotinamide N-methyltransferase)
- PLPP3 (phospholipid phosphatase 3)
- FAT4 (FAT atypical cadherin 4)
- PMP22 (peripheral myelin protein 22)
- DOCK1 (dedicator of cytokinesis 1)
- ASAP2 (ArfGAP with SH3 domain, ankyrin repeat and PH domain 2)
- SNX7 (sorting nexin 7)
- PLOD2 (procollagen-lysine,2-oxoglutarate 5-dioxygenase 2)
- CCN2 (cellular communication network factor 2)
- MPDZ (multiple PDZ domain crumbs cell polarity complex component)
- TSPAN9 (tetraspanin 9)
- FAT1 (FAT atypical cadherin 1)
- LCA5 (lebercilin LCA5)
- LOX (lysyl oxidase)
- ADCY6 (adenylate cyclase 6)
- AOX1 (aldehyde oxidase 1)
- CTTN (cortactin)
- PXDC1 (PX domain containing 1)
- ANTXR1 (ANTXR cell adhesion molecule 1)
- EGFR (epidermal growth factor receptor)
- GPC6 (glypican 6)
- LAMB1 (laminin subunit beta 1)
- KIRREL1 (kirre like nephrin family adhesion molecule 1)
- DDAH1 (dimethylarginine dimethylaminohydrolase 1)
- CDC42BPA (CDC42 binding protein kinase alpha)
- TANC1 (tetratricopeptide repeat, ankyrin repeat and coiled-coil containing 1)
- FKBP9 (FKBP prolyl isomerase 9)
- PROS1 (protein S)
- FN1 (fibronectin 1)
- SMARCA1 (SNF2 related chromatin remodeling ATPase 1)
- MAGI1 (membrane associated guanylate kinase, WW and PDZ domain containing 1)
- AFAP1L1 (actin filament associated protein 1 like 1)
- C1S (complement C1s)
- UNC13B (unc-13 homolog B)
- LIFR (LIF receptor subunit alpha)
- PARD3 (par-3 family cell polarity regulator)
- LGR4 (leucine rich repeat containing G protein-coupled receptor 4)
- LUM (lumican)
- WWC2 (WW and C2 domain containing 2)
- TCEAL9 (transcription elongation factor A like 9)
- TIMP3 (TIMP metallopeptidase inhibitor 3)
- KANK2 (KN motif and ankyrin repeat domains 2)
- PARD3B (par-3 family cell polarity regulator beta)
- TOM1L1 (target of myb1 like 1 membrane trafficking protein)
- RASAL2 (RAS protein activator like 2)
- ITGAV (integrin subunit alpha V)
- TPM1 (tropomyosin 1)
- MID1 (midline 1)
- ACOX2 (acyl-CoA oxidase 2)
- LTBP1 (latent transforming growth factor beta binding protein 1)
- TM4SF1 (transmembrane 4 L six family member 1)
- COL4A2 (collagen type IV alpha 2 chain)
- PLSCR4 (phospholipid scramblase 4)
- DLC1 (DLC1 Rho GTPase activating protein)
- NCKAP1 (NCK associated protein 1)
- PTPN21 (protein tyrosine phosphatase non-receptor type 21)
- GNG12 (G protein subunit gamma 12)
- PDGFC (platelet derived growth factor C)
- PARVA (parvin alpha)
- ARHGAP42 (Rho GTPase activating protein 42)
- ITGB5 (integrin subunit beta 5)
- FSTL1 (follistatin like 1)
- WWTR1 (WW domain containing transcription regulator 1)
- CALD1 (caldesmon 1)
- NFIB (nuclear factor I B)
- LAMB2 (laminin subunit beta 2)
- FAM114A1 (family with sequence similarity 114 member A1)
- ASPH (aspartate beta-hydroxylase)
- BICC1 (BicC family RNA binding protein 1)
- SRPX2 (sushi repeat containing protein X-linked 2)
- DAB2 (DAB adaptor protein 2)
- ADAM9 (ADAM metallopeptidase domain 9)
- PPIC (peptidylprolyl isomerase C)
- DENND2B (DENN domain containing 2B)
- LAMC1 (laminin subunit gamma 1)
- RAI14 (retinoic acid induced 14)
- ADGRL2 (adhesion G protein-coupled receptor L2)
- TEAD1 (TEA domain transcription factor 1)
- CAVIN1 (caveolae associated protein 1)
- COL4A1 (collagen type IV alpha 1 chain)
- FZD4 (frizzled class receptor 4)
- CAV2 (caveolin 2)
- SH3D19 (SH3 domain containing 19)
- EPAS1 (endothelial PAS domain protein 1)
- TJP1 (tight junction protein 1)
- GNAI1 (G protein subunit alpha i1)
- MYLK (myosin light chain kinase)
- RHOBTB1 (Rho related BTB domain containing 1)
- C1orf198 (chromosome 1 open reading frame 198)
- FNBP1L (formin binding protein 1 like)
- LURAP1L (leucine rich adaptor protein 1 like)
- CTDSPL (CTD small phosphatase like)
- ARHGEF12 (Rho guanine nucleotide exchange factor 12)
- EHD2 (EH domain containing 2)

Set: Severe hereditary thrombophilia due to congenital protein S deficiency ORPHA:743
